Organism: Homo sapiens
Source: Enrichr library Rare Diseases AutoRIF Gene Lists
Set type: genes associated with a disease
Resource: https://amp.pharm.mssm.edu/geneshot/

Genes (206):
RHOA, CTH, GLI3, WNT3A, VPS13B, BRD4, CBL, CASP9, TBX5, CDKN1A, EDNRB, PRKCA, LOX, TCF7L1, FOS, MSX1, WIF1, EGF, FGF2, ID1, SCD, CYFIP2, DDIT3, GLI2, SRC,
FAS, MAGEA4, C2, EFNA4, SNAI2, SNAI1, G6PD, CASP3, PTER, FGFR2, GARS1, GSDME, ARC, MITF, PIP, RBP4, SPP1, NDE1, DOCK3, FGF8, EN1, CBS, SHOX, CREBBP, MYOD1,
ZEB2, POLE, C1QTNF3, CRH, KIT, MAPK1, OLAH, RARRES1, ANG, ADM, SNRPF, ZIC1, DLX5, FERD3L, WNT7A, KY, MEGF8, IDE, MOS, TYR, IHH, RET, TNF, HAND2, WNT11,
IL11RA, TP63, KIN, PTN, PALM, RAB23, PAX9, TWIST1, INHA, CAPS, OCA2, POSTN, DMPK, FGFR1, PAH, MARCO, SPARC, ATP7A, SNX13, MSX2, STAT1, CASP8, FH, PTPRO, ANXA3,
PTH, FLNB, EP300, TCF3, TBX4, FGF9, CISH, TWIST2, DMP1, THSD7A, BMP2, BMP4, SOX9, FGF6, GPC3, HDAC9, CAD, IBSP, THBS1, TG, DEFA1, FRS2, CYP26B1, CYCS, RAB27A,
BCR, HOXA11, IRF6, PTPRZ1, CYP26A1, COL1A2, SHH, AKT2, CCM2, DAO, MLPH, COL3A1, FGR, ALX4, FGF1, TBX18, TCF12, CHAT, PAX3, ABR, PELO, SP7, FGF7, EFNB1, NEUROD1,
IL1RN, FGFR4, NODAL, CKAP4, RECK, BRCA2, PRPS1L1, SATB2, GAPDH, C6, RUNX2, FGF23, ALPL, GK, KIF7, GLI1, MAP3K1, STAT3, STRC, COL2A1, FES, PTPRC, NF1, MAPKAPK3, IDS,
FGFR3, LEF1, TGFB3, NSF, ALMS1, FGF4, BRCA1, DPT, FGF19, EGFR, GCK, GRB2, PLCG1, SNRPN, L1CAM, FGF10, HOXA13, SMAD1, C3, HP, ESRP1, MYO5A, BMI1, POLR1F, CACNA2D2,
ERF, C5, HPRT1, BAX, POR, MSC

Set: Saethre-Chotzen syndrome
